# filopodium tip

Organism: Homo sapiens
Source: Harmonizome dataset COMPARTMENTS Curated Protein Localization Evidence Scores
Set type: cellular component
Association: protein-cellular component associations by integrating evidence from manual literature curation
Measurement: association by literature curation

The end of a filopodium distal to the body of the cell. (Gene Ontology, GO_0032433)

Genes (9):
CIB1, MYO5A, VIL1, MYO10, NLGN1, MYO3B, TTYH1, MYO9B, MYO3A
